inner SZ in frontal polar cortex
Homo sapiens, Harmonizome dataset Allen Brain Atlas Prenatal Human Brain Tissue Gene Expression Profiles

Set type: tissue
Association: gene-tissue associations by differential expression of gene across tissues
Measurement: gene expression by microarray

High expression (1025):
NHLH1, PSMG2, FHDC1, HDAC8, RASGEF1B, UPP2, ABHD16A, ZSCAN25, TANK, KCTD6, MED6, AKAIN1, CCDC93, LEMD1, VPS26C, PRKCSH, CASQ1, PRSS33, PRDX1, GAS1, ZBTB33, CCNJ, CREB3L4, PPP1R17, ARSD,
ROM1, KCNE1, DUSP14, EOMES, ZHX3, DDAH2, RPL23AP82, RPS4Y1, INO80C, CCL19, ZNF491, STK17A, ITPRID1, ADSL, SLCO1C1, PPP2R1B, CHCHD2, XRCC5, BMPR1A, TIFA, CLLU1-AS1, ZNF345, LARP4, NEUROG1, TKTL1,
SGCB, LY6G6D, SMIM7, MGC72080, DLEU2, TBL2, STAMBP, MPDU1, SNRPD1, HES6, B3GNT8, INSIG2, SEC22A, COA4, H2AC6, ORC2, SDF2, RNF114, CHCHD2P6, H2AC7, ATP6V0E1, NUP93, SCARB2, PRELID3B, SKA2,
HNRNPCL1, NEUROD4, UROD, SCRN2, MRPL53, FUNDC1, PGRMC2, PXT1, H3C4, PPP2R5C, PAFAH2, FEM1C, ZNF33A, DCT, NSUN3, ST8SIA4, H2AC8, CPNE1, RLBP1, SEPHS1P4, TMEM217, EVA1C, H3C15, ZNF397, CDK5RAP3,
ESD, ZNF140, SPHK1, PABIR3, PTK7, PSEN1, SERPINB7, CCER2, SNHG1, NBR1, CORO1C, NCK1, CNR1, NUBP1, PPP4R1, LOC440181, HEG1, SNAPIN, ZKSCAN3, ZNF232, NSMCE4A, IVD, H2AB2, ZNF732, FOLH1,
HADHA, EPB41L4A-AS2, CCDC167, SLC39A11, GRK1, OR2A4, CSTF1, CD72, CDK9, H2AC25, GLIDR, MTMR12, UNC5D, ZHX2, TMEM87B, POLR2D, EMC6, PIN4, SAAL1, HGF, RPP25L, TRIM9, MAPKAPK3, ZSCAN30, DHFR2,
LOC644083, HSPA6, SNRPCP2, DIABLO, IGFBPL1, ITFG2, FOLH1B, MOXD1, SPAG9, BUB3, PCDHB5, NASP, MAPRE1, NYNRIN, ADAMTS6, SRSF9, COPA, MC3R, HILPDA, CIRBP, HMGB4, GDAP2, LOC646626, ZNF763, OSER1,
SLC25A20, MIR99AHG, TMSB4X, C7orf33, POLR2C, LOC440292, PIGH, NUDT4B, ZNF606, BLTP3B, ZSCAN9, CBR4, FZD3, KRTAP17-1, IDH2, CHRDL1, SETD7, SIK2, SACK1D, MFAP2, PRKY, HSCB, APEX1, FOXN4, PMF1,
SLC25A5P1, GUCY1B2, H2BC21, ZNF559, ASF1A, PPIL3, FOXO4, RABL3, MBTPS1, ZNF212, MMS22L, RPL13AP17, TFDP2, ABT1, ZNF286A, PHC2, C4orf46, ABCB7, HKDC1, HAUS4, GPX3, LYPD6, GCG, GABPA, CA5B,
PCDHB2, H2AC13, HBP1, ANKRD10, STK38, CHMP1B, DANCR, PRR11, H2AC19, NRF1, ZNF207, FXR2, LOC100288788, NUDT4, PIH1D1, ZNF180, CARHSP1, GADD45A, PHLDA1, LSM7, ROBO2, ZNF83, LOC439933, SHMT2, FHOD3,
PLIN2, UBIAD1, ISCA2, H2AC16, RCC2, RBMS2, SKA1, SNRPC, TMEM186, RNASEH2C, H3C13, PRPF38A, PNN, AURKA, H2BC12, CDK6, IL12A, FRMD4A, NSMCE1, CINP, GABARAP, METTL23, ANGPTL1, NRG1, PAGR1,
ZNF253, ZNF225, ZNF260, LOC401242, NUDT1, CERS5, CENATAC, CCDC127, FANCF, FDXACB1, COA5, RBM22, OR2A20P, ABCB4, PCBP2, TMEM98, BCL2L14, SGF29, LOC100129492, PPIH, SMARCE1, GSTM2P1, LMNB1, PRIM1, SLC35D2,
RNASEL, CYP27A1, C6orf89, NOSIP, OSGEPL1, LSM2, VPS54, SMIM20, UBXN2A, OR2A12, MYT1, LRP8, IST1, H2AC15, FOXM1, ZKSCAN2, SEMA5B, HLA-H, ZNF426, EML3, ING4, RPL13AP3, H1-8, RASGRP1, PHKB,
GIN1, PPWD1, MED28, FBXL20, SORBS2, LTO1, IL11RA, AMMECR1, APOBEC2, KLHL24, EIF3G, H2AC12, AURKB, CRNKL1, PRM3, XRCC4, RPS4Y2, GCC1, DHRSX, ZNF572, PCDHB13, PCID2, NAT9, PRPSAP1, ELP2,
GSTO1, HJURP, ATP6V1G3, SIT1, LOC727820, H3C6, SOX11, HHIPL2, ZNF319, RAB5C, MED11, H2BC5, LOC81691, SMUG1, ADIPOR2, ABCB11, BTF3L4, ENO3, INTS14, GADD45G, ITIH6, RPL10P1, TMEM18, DERL1, CBX2,
XPNPEP3, STAP2, GPSM2, MAGEB3, ELP5, GPAM, KIAA1755, SGCE, HDAC3, ARAP3, CEP20, NKX3-2, NSMCE2, H2BC3, LINC02877, FBXO5, DDX55, VKORC1, DEPDC1B, OPN3, PIGU, USP46-DT, RRM2, H2BC13, SEC11A,
TTF2, ETHE1, CHCHD3, ZNF530, ERCC1, CCDC141, RND3, CDKN2C, ZIK1, KCTD5, MYL11, ATPAF2, H2AC17, ZNF44, ORC1, ZNF17, MRPL51, F2RL1, CSRP1, NOX4, HMGB3P6, INSM1, STK17B, CCDC77, FBXL12,
MIS12, EIF2AK3, GLCE, LINC00526, MRPL54, XRCC6P5, POLE2, CSTB, LINC00654, LIPT2, SSR2, LOC653653, ING1, XKR5, ZNF528, LOC649330, MPPED2, STX10, HMGB3P1, APH1B, SPATA22, H2AB1, SLC25A5, HOPX, TCIM,
OR2A1, RBM7, BPHL, RPRD2, RPL8, UBE2S, TP53INP1, ACTL6A, TRIP4, FES, CRKL, RAB4A, H2BC9, H2BC14, OARD1, DMRTB1, LY6G6E, MSH5, ALKBH1, CDC20, CPSF4, H2BC8, DUSP11, LSM12, NNMT,
H2BC17, HDAC1, FBXL3, NCAPD3, OTULIN, DMRTA1, ZNF419, RPL30, RBPJ, ASF1B, CCNA2, GGT2P, RBPJP6, ZNF625, MRPL43, POLR2H, CLP1, LEPROTL1, CBR3, ZNF688, SDR39U1, EDC3, KIF20A, LOC401777, ZNF383,
CENPA, H4C1, SNRNP27, H2BC10, LOC342541, APPL2, PLAGL2, IDNK, NPM1P39, CPT1A, LINC00977, EZR, KLC1, MKS1, ZSCAN16, COQ10A, SCRN1, H2AC21, LOC441722, HADH, PHLDB3, SNCAIP, FBXW8, C1RL, GRAP,
PCDHB7, SMARCAD1, ISY1, CYREN, H2BC26, IMPDH2, CKS1B, UBE2CP4, LOC646517, PRC1, H2AC11, KCNJ15, PKN3, WDR20, GSTZ1, ORMDL2, C16orf86, RTCB, LCK, HUS1, USP41P, DEDD, ZNF701, SPAG5, LIMA1,
NDP, RNASEH2A, TRAPPC6A, MBD2, TTYH2, HAUS8, DLEU1, CHST14, NEIL3, MRPL9, EFNB2, PRPF18, LINC00029, FGG, FAM53B, SYNE3, GPR39, TRMT2B, DEPDC7, SIVA1, PDE1C, NXN, ARHGEF10L, H2BC7, RPS27L,
SDHD, FZD8, DET1, FAAH2, H2AC4, THYN1, MORC4, ZNF93, COG2, OR51I2, SHLD1, SPC24, RAB8B, VANGL2, CMKLR2, H2BC6, FCN1, TTLL4, CUL1, SEC23B, AS3MT, EPS8L3, SACK1E, TFAP2C, PPIB,
ILKAP, PSMC3, MINDY1, RBL1, TP53, COMMD4, HMGN1, STGC3, MDK, KIF2C, NFATC3, ZRANB1, ZNF132, PRDM16-DT, DENND11, PHB1, ITPRIPL1, ERMAP, DUSP16, LINC01089, COMMD10, H2BC15, NAB1, HMCES, ACOX1,
MKLN1, E2F2, SEPSECS, NEK2, DPH5, SNX1, CAPZB, H4C5, ADCY7, NT5C, CPXM1, TUBGCP3, TMEM9, CAMP, BCL2L15, SEL1L3, ECI2, SNX33, TRAF2, CKLF, CLIC4, RPA1, SKIDA1, MANF, ACP1,
AK2, SAP30L, HS3ST1, UXT, METAP1D, MAGEA9, NAT1, BAALC-AS2, RARRES2, TXNDC12, ZFPL1, LINC00470, SMARCAL1, CCNE2, FOXN2, RBBP7, RAB21, RPS3, MPLKIP, NEDD4L, FSCN3, HOMER3, BCCIP, DNAJC18, SFRP1,
EPHA5-AS1, CHTOP, MED20, ZNF394, NUP62, MAP3K20, MNX1, ABHD3, LGALS3, DHX9, LDLRAD3, VPS37B, ZNF121, CYLC2, FLJ37035, AKIRIN2, HSD17B10, RBMX2, CYB5R1, LOC284926, CYBC1, RAB34, LAMP5, TGDS, CENPI,
ADAM10, PRKAG1, UVSSA, EIF1P3, IPO5P1, PACRGL, HUNK, LOXL4, MED30, SERPINB6, GPN1, RNASEH2B, UBE2C, TOMM6, SHMT1, EIF3F, RALGAPA2, FIRRE, ARHGEF39, TRIP10, PTH2R, RAD51C, POLR1H, GUSB, MCM7,
RTF2, PSMB7, CTDSP2, YBEY, CDCA8, PLAC1, H1-2, MGME1, SPIRE1, ZFP41, EPM2A, H3C2, PPP4R1L, RAD54L, ZBTB14, FBXO8, FZD2, ZNF438, ZNF211, TMEM256, RNU12-2P, SOX3, ATAD2, H3-3B, CDCA5,
H2AZ2, RAD51B, H3C11, TMSB15B, LINC01560, RPRD1B, SPG21, HELLS, OR7C2, MAPKAPK2, OR1D5, HHLA2, CDON, C15orf40, MRPL50, SERINC2, YIPF6, TMEM60, NOTCH2NLA, TXNRD2, E2F5, GLI3, CA12, NUSAP1, ZCCHC4,
ACAA2, ACTN1, CENPW, PDE6H, STAM, KIFC1, RPEL1, LOC131055, MAD2L1, TOP2A, EPHB6, SIPA1L2, ZNF839, KXD1, POLA2, FANCI, H4C14, RNF122, C19orf48P, PCMTD1, TPX2, HEMK1, CCDC150, MELK, UBE2T,
LINC01590, POU3F2, STOX1, RAD51, NUF2, PRKX, ZDHHC6, HORMAD2, TMA16, LIMD1, BTG3, PLK4, POC1A, BTF3, HIRIP3, FGF22, ALDH1B1, TAF1A, LRR1, GPATCH2L, MYBL2, LOC728533, E2F8, ZNF154, H2BC4,
TRPT1, CRSP8P, CBFA2T2, TPM4, MRPL22, EEF1DP3, DHRS7, ACTN4, EEF1D, BIRC5, DNAAF2, LOC729859, SNAPC3, EFS, TXNRD1, PIGN, CCDC59, SLC16A1, TRIP13, CPSF3, PCNA, CERS2, MAGEA8, SNRPB, VWA5B2,
WDR76, DMAC2, DDOST, SKA3, GTF3C3, ADH5, TADA2A, APPBP2, SARS2, SGPL1, CENPL, FBLN1, OR7E5P, HMGN3, NUDT5, MRPL58, RUMY4, SELENBP1, ACSS3, MFAP1, PAX6, CENPM, RCOR3, BUD13, TMEM128,
APOM, DECR1, FABP5P3, C2orf68, SPC25, CCNF, ZNF410, VSX2, WFDC10A, TIPIN, DRG1, CCDC17, SLC7A3, ZNF266, PCNX1, NUP35, LRRC58, FANCD2, COQ5, XPOT, RGS21, CD247, NUP37, ZNF230, ZNF320,
GALNT12, TARP, RPA2, NFE2L2, SHROOM3, CREB1, STOML2, HNRNPA0, PRKCQ-AS1, KLF3, CCNB1, UPF3A, PHB2, DSN1, ZNF224, ZNF423, PCDHB8, NIPSNAP2, H2BC11, TMEM170A, SWI5, C3orf85, HMGB3P27, KDM1A, SYF2,
ST13P2, IRAK4, URB2, SNX17, SCNM1, SYNGR1, PLK1, SNRPD2P1, HIGD2A, UBXN1, PARPBP, LINC01249, TINF2, SNF8, ELOVL1, SLC43A3, TBXAS1, COPZ1, CREB5, SNORD22, HNRNPF, ZNF443, TRIM13, KIF11, C4orf33,
KLHL7, TRRAP, NMD3, KIF14, BCL10, LSM5, PALMD, DMC1, USE1, KIF22, DBR1, USP28, LYG1, MAD2L2, ARNT, GLA, RFT1, ATRAID, ZNF32, CMC1, ARHGEF1, STYXL1, HNRNPA1L2, PGGT1B, DKKL1,
PEX19, ZNF562, AQP5, GALNT5, S100A13, NOP53, KIF23, MRPL42, ALG1L1P, MXD3, SVIL, CDK2AP1, VIRMA, ORC6, CIAO2A, LOC643438, ZWINT, ACADS, HMGB3P24, PDE9A, HAUS1, MED12, H3C3, CCNL1, MGARP,
GLYCTK, LINC00667, ZNF134, DNAJC15, CTBP2P4, SHCBP1, IMPA2, PIK3C3, CRIPT, MIER3, RBM27, CKS1BP6, KBTBD2, ST13P18, SRSF5, GMCL1, PUS10, TRMT112P6, RPL37, MAPK1, C8orf76, CDCA4, CASP6, ZFX, IER5

Low expression (566):
AMD1, EIF4G3, ZC3H12B, SESN2, SLC48A1, HSPH1, YBX2, HLA-DRB1, IL13RA2, B4GALT6, CDS1, SCN4B, IL27RA, ATP2B1, PTPN3, ABITRAM, SLC25A5-AS1, DTNBP1, ABCA5, PPP1R13B, PREPL, FAM169A, RAB3IP, NTRK2, PDGFA,
CALB1, CELF6, CYB561, TPD52, SPTBN1, KCNQ5, PEDS1, GAS7, MYO5A, SCN9A, SSC4D, LOC100133920, GABRA3, PAX9, PCP4, CYP4X1, TMEM38A, COL23A1, EPPK1, PTPRE, ROPN1L, NFE2L3, LGR4, GABBR2, ABLIM1,
PNMA5, EMB, ATP2B3, SGK1, FLJ32790, LINC01140, CBX6, ARHGEF33, GREM2, ECEL1, SULT2B1, PIK3R1, SLC25A41, DUSP23, HTR7P1, CFAP92, CTSA, CCDC30, DGKE, P2RX5, SKI, HLA-DRB3, RSPO3, MCEMP1, TPSG1,
IQCK, FAM156A, NPPC, SOWAHA, ZNF575, DGKD, PPFIBP1, PKNOX2, ESRRG, NCOA7, ODF2L, SLC9A7, MASP2, GFRA2, ATXN7L3, HLA-DRB5, CARMIL2, ZBTB47, MAP7D2, CCDC181, CCDC24, DPY19L2P3, SLC9A6, CHST8, C2CD4C,
UBE2Z, FAM120A2P, SLC30A10, CNTN6, PPP3CA, PNMA8B, CYP26B1, PFKP, STAR, RRAD, TNNT3, PCYOX1, CSMD3, PSMG1, FREM1, BEAN1, SLC35E3, CALN1, ITGA8, LRRIQ1, RYR3, SLC22A3, OSCP1, TMEM266, RAB3B,
PIAS2, RIMKLA, CLTC, SAE1, FAIM2, RAD51AP2, TMEM191A, KRT222, PRICKLE2, DOC2A, RHBDD3, FBXO41, RAMP2-AS1, MAP9, CACNA2D2, CABP1, STK32B, TMEM200A, PLK5, GALNTL6, HTR7, SYT13, ACSL3, LRRC73, DYNLT2B,
GXYLT2, LOC441052, ZNF396, GPR153, LOC644189, PRSS3P2, TMUB1, CERT1, ATG9B, SPRR2G, WNT4, LOC642852, WIF1, UNC5B-AS1, SPTB, USP51, XKR6, ERRFI1, SERHL2, NEBL, NAV3, RALA, PERP, TMEM74B, KCTD4,
CDKL2, PPM1J, ENPP4, MAMLD1, FAM133A, LETM1, AGTPBP1, SYNGR3, KCNJ12, TAX1BP1, KIF3A, TM6SF1, HCG18, MTHFD1L, KIAA0319, OR2Y1, NFE2L3P2, OLFM1, SLC2A13, PAK6, SLC5A12, B3GALT6, TMEM82, SETDB2, RAB11FIP3,
LGI2, CEP170B, AGAP1, TRIM14, ENPP5, DIO3, CDH1, ZNF517, DRC11, RGS7BP, KIF9, FAM178B, DAAM1, LINGO3, MRTFB, TMX4, SIPA1L3, DIRAS3, SLC2A11, NECAB1, LOC100133091, CAMK2A, DZANK1, KNDC1, ATP6V1A,
UNC5C, MTURN, EEF1A1P24, SNX10, PRKCB, SCHIP1, SMIM10L2B, DCAF4, NR2F1, PLXNA1, CDR2L, PRKCE, SMKR1, CCDC85A, AQP11, LINGO2, KCNA6, BBOF1, PRSS56, KRT18P65, MNT, GPR160, GRIN3A, STPG1, DPP10,
GABRA5, TLCD4, IGSF9B, MPV17L, CLUL1, RPP38-DT, SNPH, CCDC184, OPCML, PLD6, EHBP1L1, REV1, TMC7, C8orf34, GNAL, SPATA17, KRT18, AMIGO2, KRT3, TWIST1, GALNT13, SPATA4, KIF3B, ABHD16B, SULT1A4,
GSK3B, GNPNAT1, RFPL1, DNAJB14, PIWIL4, DST, HPGD, IL10RA, DRD5, CATSPERQ, LINC01128, NSF, ANKRD34A, CHRM2, EXOC8, DNAJC6, SCML4, DUSP5, FAM81A, CACNA2D3, SPACA9, NR4A3, REP15, RBP4, BCR,
STX3, RHBDF1, MKX, USP32P2, ENTREP3, PRSS1, HTR5A, C2CD2, TRPM3, PAQR9, KCMF1, PSEN2, FAM161A, GAS2L1, GFPT2, TNNT1, PARM1, DBNDD2, LRIF1, TLN2, FGF12, LOC440934, EFNB3, SHISA6, SLC66A3,
ADARB1, PTGIS, MAP1B, RNF126, WHAMMP3, NTSR2, NHS, SLC17A8, RASAL2, TMEM52, PPCS, PRKCI, PANK3, FAM78B, NOVA2, POMZP3, ERICH5, SEZ6L2, PPP2R2C, ARHGAP26, SAXO2, CCDC87, HS3ST4, FLRT1, POLR3H,
WNT10B, KCNIP2, CEP19, PTPN5, PCNX2, AP2A1, ARHGEF4, SIM2, PYY2, KRAS, MSANTD1, NPM2, SIGLEC9, ZFP69, PLPPR2, SPMIP5, USP31, IQCE, USP32, BAIAP3, AHR, APOA1, LMLN, XKR4, THY1,
PPM1K, B3GNT4, SNCA, PFKFB2, F12, FXYD7, GABRA1, SLC1A4, CACNA1G, CMTM4, GRM5, GRID1, B3GNT7, EFEMP1, PAX8, PDS5B, BBS12, TYRO3, KCTD17, MYBPC2, HOOK1, BTBD8, OPRL1, SLITRK5, PRXL2B,
RELB, PRKAA2, ATP2C1, POU2F2, ABCC8, BRD3OS, CALY, RFLNB, ADGRL3, CHRNA7, ZIM2, EEF1A2, VLDLR, LINC00304, BBC3, SHISA9, RAB11FIP2, CDKL1, PIP4K2B, SOBP, SYT3, GALNT10, POMGNT2, PCDH10, RIMKLB,
LONRF2, ZGLP1, NEFL, GRIN1, KCNIP4, WBP11P1, GRIK2, PGM2L1, GCHFR, PYDC1, RELL2, PPM1H, RASGEF1A, PSMD1, NAA25, CDK14, PABPC1L2A, DTNB, SLC25A52, ZDHHC14, TMEM181, PEG3, CIDEB, SMAP1, PTGDS,
TENM3, OCA2, GPRASP1, IGF2-AS, PITPNM2, HBQ1, KCNK3, LOC494141, NWD2, DUSP2, TMEM191C, MYLK, XK, HES2, PDE11A, DHDH, FTCD, ZBTB11, WNT7B, NAV2, KCNT2, EDEM3, GJA1, WDR44, EMILIN1,
DNAJC3-DT, ENDOD1, NINJ2, ECPAS, MCHR1, SULT1A2, NKD2, KRT86, DUSP7, CXCL5, LOC728392, CHL1, DLK2, CCN3, IL15, ADAMTS3, PDIA2, BATF3, GSPT2, PIERCE1, CNTNAP1, GLT1D1, OCEL1, NR2F1-AS1, PRCD,
BRINP3, TMEM53, SAMD5, GCK, MMD, ERICH3, CGREF1, RAB11FIP5, MAP6D1, KCNC3, SCFD1, RASL10B, CCNL2, CDK20, FABP3, STK32C, LRRTM1, FAM135A, ACR, TBC1D13, MECOM, DRC2, TDRD7, PPP1R37, CYP4Z1,
YWHAH, CAMSAP2, GOLGA1, C17orf107, RIMS4, RIPK2, DOCK3, TAOK2, KIRREL3, TLE2, NDUFB1, RAB10, LACC1, SYNPO2, CAMK2N2, EFR3A, TMEM170B, RPRM, PDZD2, LRRN3, CDH18, PAXIP1-DT, REV3L, GABRA2, GUCY1A1,
PROK2, WDR31, SRSF8, RALGAPA1, ARHGAP44, KCNA4, KCNH2, AFAP1L2, FSTL4, CTNNA2, FAM174B, GLRA3, MSTN, C1QTNF4, ASCL2, TBC1D24
